Valine biosynthesis
Homo sapiens, PANTHER Pathway, Enrichment Map gene sets

Identifier: P02785

Genes (3):
- BCAT1 (branched chain amino acid transaminase 1)
- HACL2 (2-hydroxyacyl-CoA lyase 2)
- BCAT2 (branched chain amino acid transaminase 2)
